negative regulation of epidermal growth factor-activated receptor activity (GO:0007175)
Mus musculus, miEAA, GO Annotations indirect mature

microRNAs (13):
- mmu-miR-1894-3p
- mmu-miR-19b-3p
- mmu-miR-27b-3p
- mmu-miR-301b-3p
- mmu-miR-181b-5p
- mmu-miR-223-3p
- mmu-miR-758-3p
- mmu-miR-126a-3p
- mmu-miR-150-5p
- mmu-miR-9-5p
- mmu-miR-301a-3p
- mmu-miR-673-5p
- mmu-miR-27a-3p
